Organism: Homo sapiens
Source: Harmonizome dataset GeneRIF Biological Term Annotations
Set type: biological term
Association: gene-biological term associations from literature-supported statements describing functions of genes
Measurement: association by literature curation

Genes (7):
- IL1B (interleukin 1 beta)
- ITGAV (integrin subunit alpha V)
- ITGB8 (integrin subunit beta 8)
- JUN (Jun proto-oncogene, AP-1 transcription factor subunit)
- MAPK14 (mitogen-activated protein kinase 14)
- SP3 (Sp3 transcription factor)
- TGFB1 (transforming growth factor beta 1)

Gene set: beta8
